Set: Sarcoplasm
Species: Homo sapiens
Database: Enrichr library Jensen COMPARTMENTS
Set type: proteins located in a subcellular compartment
Resource: http://compartments.jensenlab.org/

Genes (66):
- AKAP6 (A-kinase anchoring protein 6)
- ANK1 (ankyrin 1)
- ANK3 (ankyrin 3)
- ART1 (ADP-ribosyltransferase 1)
- ASPH (aspartate beta-hydroxylase)
- ATP2A1 (ATPase sarcoplasmic/endoplasmic reticulum Ca2+ transporting 1)
- ATP2A2 (ATPase sarcoplasmic/endoplasmic reticulum Ca2+ transporting 2)
- ATP2A3 (ATPase sarcoplasmic/endoplasmic reticulum Ca2+ transporting 3)
- CACNA2D1 (calcium voltage-gated channel auxiliary subunit alpha2delta 1)
- CALR (calreticulin)
- CALU (calumenin)
- CAMK2B (calcium/calmodulin dependent protein kinase II beta)
- CAMK2D (calcium/calmodulin dependent protein kinase II delta)
- CAMK2G (calcium/calmodulin dependent protein kinase II gamma)
- CASQ1 (calsequestrin 1)
- CASQ2 (calsequestrin 2)
- CCDC78 (coiled-coil domain containing 78)
- CHERP (calcium homeostasis endoplasmic reticulum protein)
- CLEC18B (C-type lectin domain family 18 member B)
- DHRS7C (dehydrogenase/reductase 7C)
- DMPK (DM1 protein kinase)
- DTNBP1 (dystrobrevin binding protein 1)
- FABP3 (fatty acid binding protein 3)
- FKBP1A (FKBP prolyl isomerase 1A)
- FKBP1B (FKBP prolyl isomerase 1B)
- FLNC (filamin C)
- GSN (gelsolin)
- GSTM2 (glutathione S-transferase mu 2)
- HAX1 (HCLS1 associated protein X-1)
- HRC (histidine rich calcium binding protein)
- IRAG1 (inositol 1,4,5-triphosphate receptor associated 1)
- ITPR1 (inositol 1,4,5-trisphosphate receptor type 1)
- ITPR2 (inositol 1,4,5-trisphosphate receptor type 2)
- ITPR3 (inositol 1,4,5-trisphosphate receptor type 3)
- JPH1 (junctophilin 1)
- JPH2 (junctophilin 2)
- JPH3 (junctophilin 3)
- JPH4 (junctophilin 4)
- JSRP1 (junctional sarcoplasmic reticulum protein 1)
- KLHL41 (kelch like family member 41)
- NOL3 (nucleolar protein 3)
- NOS1 (nitric oxide synthase 1)
- NOS1AP (nitric oxide synthase 1 adaptor protein)
- PLEC (plectin)
- PLN (phospholamban)
- POMT1 (protein O-mannosyltransferase 1)
- RASD1 (ras related dexamethasone induced 1)
- RTN2 (reticulon 2)
- RYR1 (ryanodine receptor 1)
- RYR2 (ryanodine receptor 2)
- RYR3 (ryanodine receptor 3)
- S100A1 (S100 calcium binding protein A1)
- SLC8A3 (solute carrier family 8 member A3)
- SLN (sarcolipin)
- SPOCK1 (SPARC (osteonectin), cwcv and kazal like domains proteoglycan 1)
- SRI (sorcin)
- SRL (sarcalumenin)
- STIM1 (stromal interaction molecule 1)
- SYNE2 (spectrin repeat containing nuclear envelope protein 2)
- THBS1 (thrombospondin 1)
- THBS4 (thrombospondin 4)
- TMEM109 (transmembrane protein 109)
- TMEM38A (transmembrane protein 38A)
- TMEM38B (transmembrane protein 38B)
- TRDN (triadin)
- XDH (xanthine dehydrogenase)
